GO term: termination of RNA polymerase II transcription
Species: Caenorhabditis elegans
Database: Gene Ontology annotations
Description: A transcription termination process that completes the production of a primary RNA polymerase II transcript.
Identifier: GO:0006369
Synonyms: RNA 3'-end formation by RNA polymerase II; RNA polymerase II transcription termination; transcription termination from Pol II promoter; transcription termination from RNA polymerase II promoter
Parent terms: is a DNA-templated transcription termination; part of transcription by RNA polymerase II
Child terms with annotated genes: termination of RNA polymerase II transcription, poly(A)-coupled (1)
Aspect: biological process
Evidence codes: IBA biological aspect of ancestor; IEA electronic annotation; ISS sequence or structural similarity

Genes annotated directly (2):
- xrn-2 (5'-3' exoribonuclease 2 homolog): involved in, ISS
- pcf-11 (CID domain-containing protein;Polyadenylation and cleavage factor homolog 11): involved in, IEA

Genes annotated directly: involved in, IBA (6):
ama-1, C05C10.2, eri-7, hzl-1, ssup-72, Y106G6D.5
